# ZNF705B (zinc finger protein 705B)

Organism: Homo sapiens
Source: ChEA3 tissue library, colon
Content: genes co-expressed with the factor in samples of this tissue

Co-expressed genes (300):
RP11-588F10.1, RP11-468O2.1, RP3-412A9.12, RP11-809H16.3, MGAT4D, RP11-111F5.6, RP11-104D21.2, TRIM49D1, RP11-90K18.1, RP3-399J4.4, TPMTP4, RP11-200A13.1, RP11-3K24.2, PAICSP3, RP11-84O12.3, LEUTX, RP11-696L21.2, RP11-318G8.2, SPMIP2, RP4-635A23.3, MTND1P18, RP11-151H2.1, RP11-883G10.1, ANKRD62P1, BPIFA3,
TRIM51FP, KRT8P27, IGKV2D-19, SPATA31D5P, PHKBP2, FDPSP5, RP11-402G3.4, OR4A46P, BNIP3P23, RPSAP67, RP11-508N22.6, RP11-546M4.1, CRIPTOP4, RP11-312A15.3, APOOP3, PRELID3BP8, OR51A3P, AGGF1P10, TBCAP2, DEFB118, CYP2G2P, RP11-163O19.10, LARP7P4, SCGB1D5P, PYHIN5P,
MRPS18BP2, RP11-60C6.3, RPL32P28, RP11-697N18.2, RP11-134L4.2, CHRNB3, RP11-665E10.5, RP11-287J9.1, RP11-555K12.1, TRIM60P18, TRIM48, MIX23P5, RP11-536C10.13, AC104304.4, PRG3, RP11-195C7.3, HMGB3P14, RP11-87N24.1, TMEM256P2, C11orf40, B4GALNT2P1, RP11-628J14.1, AC007919.19, GEMIN2P2, AC009091.1,
RP11-123C5.5, AP1S2P1, CSN1S2AP, RP11-178A10.3, AC027612.3, RP3-364H10.1, SNRPEP5, HNRNPA1P22, SPATA4, RP11-35D5.4, RP11-548K12.4, RP11-247I13.6, RP11-391J13.1, RPL23AP62, RP11-526K21.2, SCB-64M4.1, KCNU1, RPL31P33, CNTN5, CR848007.5, CYCSP5, OR1N2, RP11-3B12.4, CYCSP11, OCM2,
RP5-964H19.2, KLRF2, SEC63P2, VN1R74P, RP11-56O18.1, MTND4P29, LMOD3, RP11-183K14.1, TRIM51HP, GOLGA8DP, MTND4LP26, AOX3P, ELL2P2, AP000275.64, RP11-1042B17.2, AL356289.1, HSPE1P16, RP11-46I8.1, ZSCAN4, RP11-1E11.2, RP11-361M4.1, ARPP21, RP11-115M14.1, RP11-451G4.2, RP11-449H3.2,
SUMO2P7, IGHVII-74-1, LALBA, SNTN, RP11-423E7.1, OR7E24, RPL7P52, ODAPH, CH17-13I23.1, EEF1B2P5, RP11-436P7.1, GABRG3, RP11-640N20.9, CSMD2, KRT18P50, RARRES2P3, UBE2V1P5, AC018892.8, PAX1, RPL39P26, AC013470.8, CYP2C44, PLCZ1, RP11-415H23.4, ALG1L15P,
RP11-232D9.1, RP11-361F19.1, RP11-402D21.3, ISCUP1, CTC-661I16.2, CFTRP1, OR6C72P, USP9YP5, RP11-383F6.1, ATP5PFP1, RP11-430A19.2, TRGVB, ELOCP23, TRMT112P4, RP11-14J7.1, AC004941.5, AHCYP5, IFITM8P, RP11-235G24.2, RP11-168P6.2, MTCO3P30, CDY5P, CDY9P, OR5M4P, CTB-147N14.7,
OR51C4P, ZNF736P10Y, HAUS6P2, UBE2V1P11, RPSAP65, SMPD4P2, RAP1BP3, RPL17P3, AC092570.3, PRDX3P3, SOST, RP11-468N14.1, KRTAP1-1, RP11-299H22.3, AC009237.4, RP11-629B11.4, MTATP6P30, RP11-164A6.1, OR10G9, RPS24P18, RP11-372E1.7, RP11-795A2.2, GSTA12P, ASB15, AC007325.1,
RBMY2AP, RP11-1003J3.1, SPINT3, ATP5MC1P8, AC011155.1, RP11-598O12.1, SLC7A13, PROP1, RP11-82O2.2, MTND4LP18, RP1-39G22.4, DNAJC19P7, CLEC19A, PRR27, RP11-174C7.1, RBMY2CP, RBMY2DP, PSMC1P12, C1orf141, UBQLNL, FAM197Y4, KCTD9P4, TAS2R10, CCNB2P1, OR4C10P,
RP11-301A5.2, KCNJ16, RP11-289E15.1, CACNG8, RP11-492C2.1, OR6N2, ZDHHC20P4, NLRP9P1, CTD-2015H6.2, ZNF732, RP11-217O12.1, CTD-2014N11.2, MTCO1P17, AC006335.2, RP11-162O14.1, RP11-162O14.2, KB-1562D12.2, MRPS15P1, CYP4F9P, RP11-420B22.2, RP11-428P16.3, RP11-252C24.2, CR769776.3, RP13-643D4.1, RP11-131J4.12,
AP000445.2, RP11-478H16.1, OR4N2, AWAT1, CTB-95D12.1, AC004158.1, TBX6, RP11-417J1.3, OR4A1P, HMGB3P5, OR2J4P, EEF1A1P20, RP11-18O11.1, VN1R93P, KRT43P, RPL21P71, ANKRD26P3, DSCR8, EEF1A1P37, TAB3P1, CCER1, DUXAP3, PRAMEF14, SETP21, PDLIM1P1,
RP11-25D10.2, TECTB, RP11-312J18.7, RP11-719K4.7, OR7E21P, TPM4P1, NR6A1, RPL23AP55, RP1-145M24.1, RBMY2XP, SLC26A5, FRG2B, IGKV2-19, AC073333.1, BTBD7P1, C16orf82, SPMIP9, RP11-831F12.4, DHX9P1, FABP5P6, HNRNPA3P16, ZNF826P, RP11-702C7.2, TRIM64DP, BNIP3P34
